FOXL2 (forkhead box L2)
Homo sapiens, ChEA3 tissue library, heart

Content: genes co-expressed with the factor in samples of this tissue

Co-expressed genes (299):
CYP24A1 SERINC2 GDNF SERPINA9 RPL13AP20 KISS1 CDKN2A ANKRD26P1 GPRC5A CFAP300 SYT1 PSG5 MSC MYH9 SERPINE1 MICAL2 AC004231.7 DLX1 PRR15 PXDN CCN2 AC098614.2 CMKLR2 SH3BGRL3 TNFRSF10B
TPBG TBX19 FST GDF15 TXN DKK1 ANXA2 GSDME MYEOV RAB36 OR2W3 ANXA1 FRMD6 QSOX1 EDA2R RTN4 NGF PPP1R18 TES FANK1 SLC7A11 IL1A INHBA S100A11 FGF2
SDHDP6 COL8A1 AXL AFAP1 CD44 HSPA5 LRRC71 TNFRSF10D PRAG1 PRSS23 PAWR EXT1 LOXL2 ETHE1 COL1A1 DAGLB CCK ASPHD2 FN1 RP11-339B21.8 DAW1 TRPA1 LINC00933 ITGA2 SESN2
LURAP1L RP11-564D11.3 DOK1 FAM24B AGA COL4A2 RP11-163O19.8 NAT1 PRR5L SH3RF1 SGTB AHRR IFITM10 COMT SEMA4F STC2 PRSS12 ITGB1 APC2 EIF2S2 EDIL3 CST2 GIP PSMD4P1 ANO10
CTD-3199J23.6 TIGAR ITGB5 SLC7A5 TOX2 RGS10 C6orf132 ABHD4 PTCHD4 PPP4R4 SLAMF9 RP11-1166P10.1 CDC42EP2 RNF182 EVA1A ATP8B1 ALCAM NTM FRG1EP SPOCK1 UCHL1 SPRED3 ADM2 NLRP1 DDB2
SPARC BASP1 ISCA1P4 TOR1A GGN APMAP IL1B ADTRP ANXA5 PGRMC2 CARS1 SYNC DNASE2 ARHGEF2 ABCA1 ATP10D RALA ZNF804A CACNG7 PIGV TRIM25 RAB31 RECK ANKRD13A ATP6AP2
ASB1 YY2 CDK7 CCN1 NIPAL3 BUB3 CBLN3 ZNF488 SEC61B LGALS1 FMN2 CTD-2228K2.1 IFNWP19 VOPP1 ITGA3 ULBP1 CTAGE1 UBE2Z RPL12P16 DYNLT4 DDR2 NRBF2 C12orf75 CDKN1A STX1A
WNK4 ASNSP1 KRTAP2-3 RP11-49K24.6 KRT7 TRIB3 LRRC15 MMP14 SPATA9 FAM194C CSGALNACT2 ARF4 APRT GALNT1 LRRC56 CST1 GKN2 DIAPH3 TSPAN8 AMIGO2 SMURF2 BLOC1S2 PI4K2A CAMK2N2 SEPTIN11
DDIT3 LOXL3 SERPINB8 RPL29P19 CKLF-CMTM1 SLC3A2 KRT81 RGS7 LRP10 GCKR MTX1LP SLFN5 SLC12A8 MED10 PNLDC1 LRRC8E CALD1 FYN TBC1D2 RABIF HSF2BP RP11-420L9.2 SLC35B3 KRT86 PKD2
HMGB1P31 ALDH1A3 LAMP1 ASPDH TMEM171 CLIP3 LIMA1 COL4A1 CDC42EP1 PLK3 TSSK5P RAB39B PTGIS THEM5 C11orf24 BDNF UCN2 LOX RPS27L KRTAP1-5 XPC CACNG8 TNFRSF11B MTHFD2 ARL4C
KRT33B NABP1 CERCAM GPX8 PNMA2 KIRREL3 GARS1 IGFBP1 ERFE ALG5 ELOVL1 PAPPA2 AP2S1 JHY IKBIP CAPN2 RND3 CKLF PRKCA SERPINE2 OXTR P4HB EMP3 FBN1 SEZ6L2
SHISAL1 CKAP4 GBA1 MTCL3 MGARP ALG1 FRG1DP MFAP5 TMEM79 CHIC2 ELOVL4 PLCXD2 DENND10 FOXC2 TULP3 MEX3B NT5E NPY4R2 PDIA5 FCHSD1 PVR RP11-603B24.2 ACTN4 AC234582.1
